Gene set: secretory vesicle
Species: Homo sapiens
Database: Harmonizome dataset GO Cellular Component Annotations 2025
Link: http://amigo.geneontology.org/amigo/term/GO:0099503
Set type: cellular component
Association: gene-cellular component associations from curated gene annotations
Measurement: association by literature curation

Genes (32):
SYT15, SYT1, SYT15B, SYT9, SYT6, SYT10, SYT2, UNC13D, SYT8, DYNLT1, SYTL5, RAB10, SYT13, SYT17, DPYSL3, SYT3, BICD1, SYT4, SYTL4, SYTL1, RAB27A, IGF1, SLC30A2, RAB3D, SYT12,
RAB27B, SYTL3, SYTL2, NKD2, ANXA13, SYT5, BAIAP3
